# congenital heart defects, hamartomas of tongue, and polysyndactyly

Organism: Homo sapiens
Source: Rat Genome Database disease ontology annotations
Evidence codes: EXP inferred from experiment; IAGP association of genotype and phenotype

A syndrome characterized by congenital heart defects, hamartomas of tongue, and polysyndactyly that has material basis in homozygous or compound heterozygous mutation in the WDPCP gene on chromosome 2p15.

Genes annotated directly (1):
- WDPCP (WD repeat containing planar cell polarity effector): EXP from CTD; IAGP from ClinVar; IAGP from OMIM; 5 more

Identifier: DOID:0111591
Synonyms: CHDTHP; heart defect, tongue hamartoma and polysyndactyly; heart defect-tongue hamartoma-polysyndactyly syndrome; Orstavik Lindemann Solberg syndrome; Ostravik-Lindemann-Solberg syndrome
Parent terms: is a autosomal recessive disease; is a syndactyly; is a congenital heart disease; is a syndrome; is a hamartoma; is a Tongue Neoplasms
